Organism: Escherichia coli K-12 MG1655
Source: iModulonDB, dataset precise815
Method: independent component analysis of an RNA expression compendium
Expression variance explained: 1.04%

Member genes:
- mokC (b0018): regulatory protein MokC [Function unknown]
- yadI (b0129): putative PTS enzyme IIA component YadI [Carbohydrate transport and metabolism]
- sfsA (b0146): putative DNA-binding transcriptional regulator of maltose metabolism [Transcription]
- ykgE (b0306): putative lactate utilization oxidoreductase YkgE [Energy production and conversion]
- yahN (b0328): putative amino acid exporter [Amino acid transport and metabolism]
- yaiZ (b0380): DUF2754 domain-containing protein YaiZ [Function unknown]
- ybaE (b0445): putative protein YbaE [Function unknown]
- ybeL (b0643): DUF1451 domain-containing protein YbeL [Translation, ribosomal structure and biogenesis]
- rihA (b0651): pyrimidine-specific ribonucleoside hydrolase RihA [Nucleotide transport and metabolism]
- chiP (b0681): chitobiose outer membrane channel [Cell wall/membrane/envelope biogenesis]
- ybhQ (b0791): putative inner membrane protein [Function unknown]
- agp (b1002): glucose-1-phosphatase [Function unknown]
- ymfE (b1138): e14 prophage; uncharacterized protein YmfE
- ychH (b1205): stress-induced protein [Function unknown]
- pspE (b1308): thiosulfate sulfurtransferase PspE [Inorganic ion transport and metabolism]
- ymjC (b4525): putative uncharacterized protein YmjC [Carbohydrate transport and metabolism]
- trg (b1421): methyl-accepting chemotaxis protein Trg [Cell motility]
- ydcJ (b1423): DUF1338 domain-containing protein YdcJ [Function unknown]
- ydcH (b1426): protein YdcH [Function unknown]
- rimL (b1427): ribosomal-protein-L12-serine acetyltransferase [Translation, ribosomal structure and biogenesis]
- ydcS (b1440): putative ABC transporter periplasmic binding protein/polyhydroxybutyrate synthase [Inorganic ion transport and metabolism]
- lsrR (b1512): DNA-binding transcriptional repressor LsrR [Transcription]
- lsrA (b1513): Autoinducer-2 ABC transporter ATP binding subunit [Carbohydrate transport and metabolism]
- malI (b1620): DNA-binding transcriptional repressor MalI [Transcription]
- ydiL (b1689): DUF1870 domain-containing protein YdiL [Function unknown]
- yniA (b1725): putative kinase YniA [Carbohydrate transport and metabolism]
- ydjF (b1770): putative DNA-binding transcriptional regulator YdjF [Transcription]
- dmlR (b1799): DNA-binding transcriptional regulator DmlR [Transcription]
- mtfA (b1976): Mlc titration factor [Function unknown]
- yohJ (b2141): PF03788 family membrane protein YohJ [Function unknown]
- yohK (b2142): PF04712 family membrane protein YohK [Cell wall/membrane/envelope biogenesis]
- preT (b2146): NAD-dependent dihydropyrimidine dehydrogenase subunit PreT [Energy production and conversion]
- mglB (b2150): D-galactose/methyl-galactoside ABC transporter periplasmic binding protein [Carbohydrate transport and metabolism]
- galS (b2151): DNA-binding transcriptional dual regulator GalS [Transcription]
- yeiL (b2163): putative DNA-binding transcriptional regulator YeiL [Transcription]
- atoS (b2219): sensory histidine kinase AtoS [Signal transduction mechanisms]
- yfaX (b2248): putative DNA-binding transcriptional regulator YfaX [Transcription]
- pmrD (b2259): signal transduction protein PmrD [Function unknown]
- yfeC (b2398): putative DNA-binding transcriptional regulator YfeC [Replication, recombination and repair]
- yfeD (b2399): putative DNA-binding transcriptional regulator YfeD [Replication, recombination and repair]
- ucpA (b2426): putative oxidoreductase [Lipid transport and metabolism]
- patZ (b2584): peptidyl-lysine acetyltransferase [Energy production and conversion]
- raiA (b2597): stationary phase translation inhibitor and ribosome stability factor [Translation, ribosomal structure and biogenesis]
- cas3 (b2761): CRISPR-associated endonuclease/helicase Cas3 [Replication, recombination and repair]
- yqcE (b2775): putative transport protein YqcE [Inorganic ion transport and metabolism]
- fucP (b2801): L-fucose:H(+) symporter [Inorganic ion transport and metabolism]
- ygeV (b2869): putative sigma(54)-dependent transcriptional regulator YgeV [Transcription]
- yqeB (b2875): XdhC-CoxI family protein YqeB [Post-translational modification, protein turnover,and chaperones]
- yqeC (b2876): uncharacterized protein YqeC [Cell wall/membrane/envelope biogenesis]
- mocA (b2877): molybdenum cofactor cytidylyltransferase [Function unknown]
- glcC (b2980): DNA-binding transcriptional dual regulator GlcC [Transcription]
- gpr (b3001): L-glyceraldehyde 3-phosphate reductase [Energy production and conversion]
- cpdA (b3032): cAMP phosphodiesterase [Function unknown]
- ygjR (b3087): putative oxidoreductase YgjR [Function unknown]
- tdcB (b3117): catabolic threonine dehydratase [Amino acid transport and metabolism]
- tdcA (b3118): DNA-binding transcriptional activator TdcA [Transcription]
- garP (b3127): galactarate/glucarate/glycerate transporter GarP [Inorganic ion transport and metabolism]
- garD (b3128): galactarate dehydratase [Amino acid transport and metabolism]
- yhfY (b3382): conserved protein YhfY [Function unknown]
- yhfZ (b3383): putative DNA-binding transcriptional regulator YhfZ [Transcription]
- malT (b3418): DNA-binding transcriptional activator MalT [Transcription]
- adeD (b3665): adenine deaminase [Nucleotide transport and metabolism]
- yidF (b3674): uncharacterized protein YidF [Transcription]
- bglG (b3723): transcriptional antiterminator BglG [Transcription]
- rhaR (b3906): DNA-binding transcriptional activator RhaR [Transcription]
- alsR (b4089): DNA-binding transcriptional repressor AlsR [Transcription]
- melR (b4118): DNA-binding transcriptional dual regulator MelR [Transcription]
- aspA (b4139): aspartate ammonia-lyase [Amino acid transport and metabolism]
- yjfN (b4188): protease activator [Function unknown]
- bsmA (b4189): DUF1471 domain-containing putative lipoprotein BsmA [Function unknown]
- ytfJ (b4216): protein YtfJ [Function unknown]
- pyrL (b4246): pyrBI operon leader peptide [Nucleotide transport and metabolism]
- sgcX (b4305): KpLE2 phage-like element; putative endoglucanase with Zn-dependent exopeptidase domain [Carbohydrate transport and metabolism]
- lgoR (b4357): putative DNA-binding transcriptional regulator LgoR [Transcription]

iModulon: Crp-2 iModulon
Regulator: Crp
Category: Carbon Metabolism
Overlap with the known regulon: precision 36%, recall 5%
